Therapeutic Target Database, literature-reported target

Drugs by highest clinical status
Investigative: Lauric Acid (inhibitor); MYRISTIC ACID (inhibitor)

Function: RNA-directed RNA polymerase: Replicates the viral genomic RNA on the surface of intracellular membranes. May form linear arrays of subunits that propagate along a strong head-to- tail interaction called interface-I.Covalently attaches UMP to a tyrosine of VPg, which is used to prime RNA synthesis. The positive stranded RNA genome is first replicated at virus induced membranous vesicles, creating a dsRNA genomicreplication form. This dsRNA is then used as template to synthesize positive stranded RNA genomes. ss(+)RNA genomes are either translated, replicated or encapsidated.
Synonyms: Protein VP1; Genome polyprotein of Human rhinovirus 1A
Gene: Viru POL
Target: Virus Genome polyprotein (Viru POL)
